maturation of LSU-rRNA
Canis lupus familiaris, Gene Ontology annotations

Any process involved in the maturation of a precursor Large SubUnit (LSU) ribosomal RNA (rRNA) molecule into a mature LSU-rRNA molecule.

Identifier: GO:0000470
Parent terms: is a rRNA processing; part of ribosomal large subunit biogenesis
Child terms with annotated genes: maturation of LSU-rRNA from tricistronic rRNA transcript (SSU-rRNA, 5.8S rRNA, LSU-rRNA) (27)
Aspect: biological process
Evidence codes: IBA biological aspect of ancestor; IEA electronic annotation

Genes annotated directly (3):
- MAK16 (MAK16 homolog): involved in, IEA
- RPF2 (ribosome production factor 2 homolog): involved in, IEA
- RRP15 (ribosomal RNA processing 15 homolog): involved in, IEA

Genes annotated directly: involved in, IBA (4):
A0A8I3MH57 TRMT112 A0A8I3PHX4 RPL7A

Genes annotated directly: involved in, IBA; IEA (4):
DDX55, LAS1L, NOP2, RPF1

Further genes annotated to more specific terms (25):
A0A8I3MS79, A0A8I3N7K4, A0A8I3NR01, A0A8I3NSI9, A0A8I3P7N2, A0A8I3P934, A0A8I3PLT9, A0A8I3PX95, A0A8I3Q8U4, A0A8I3QM43, A0A8I3S3E7, BOP1, DDX18, FTSJ3, LOC102151399, LOC119876347, NOL9, PES1, RBM34, RPL35, RPL7, RPL7L1, URB1, WDR12, ZNHIT6
